microRNA: gga-miR-1555-5p
Species: Gallus gallus
Database: miRDB v6.0
Method: targets predicted by MirTarget, scored from 50 to 100; a score above 80 is most likely real

Predicted targets, score 80 to 90 (40):
ACSL1, AP3B1, ARK2N, BMP3, CBP3C1, CCDC85A, CEP170, CFTR, CLVS1, DCN, DGKE, DHCR24, ECSCR, ELK4, FAM20C, GNPNAT1, IGF2R, IL6, ITFG2, ITPRIP, KAT6A, KCNQ3, LOC101751279, MED17, MGARP,
NAB1, NOM1, NRP2, OMP, PARG, PMS2, PPHLN1, PRR5L, SCN2A, SLC35A3, STX12, TLCD4, TTYH3, VCF1, ZNF536

Predicted targets, score 90 to 100 (28):
- XRN1 (5'-3' exoribonuclease 1)
- PTPRG (protein tyrosine phosphatase, receptor type G)
- GLT8D2 (glycosyltransferase 8 domain containing 2)
- ASXL2 (additional sex combs like 2, transcriptional regulator)
- IFT56 (intraflagellar transport 56)
- TENT5A (terminal nucleotidyltransferase 5A)
- BMT2 (base methyltransferase of 25S rRNA 2 homolog)
- ITM2A (integral membrane protein 2A)
- NR3C2 (nuclear receptor subfamily 3 group C member 2)
- ELK3 (ELK3, ETS transcription factor)
- LONRF1 (LON peptidase N-terminal domain and ring finger 1)
- SEPTIN6 (septin 6)
- OTUD1 (OTU deubiquitinase 1)
- SGK1 (serum/glucocorticoid regulated kinase 1)
- ZFPM2 (zinc finger protein, FOG family member 2)
- GUCY1A2 (guanylate cyclase 1 soluble subunit alpha 2)
- LYRM4 (LYR motif containing 4)
- PEAK1 (pseudopodium enriched atypical kinase 1)
- EBF3 (EBF transcription factor 3)
- POU2F1 (POU class 2 homeobox 1)
- SMAP1 (small ArfGAP 1)
- BCO1 (beta-carotene oxygenase 1)
- VGLL4 (vestigial like family member 4)
- RAP1A (RAP1A, member of RAS oncogene family)
- ZNF827 (zinc finger protein 827)
- NPC2 (NPC intracellular cholesterol transporter 2)
- SIX5 (SIX homeobox 5)
- CD2AP (CD2 associated protein)

Transcript models since retired from RefSeq, score 80 or more (56):
XM_003642634 XM_004938092 XM_004945071 XM_015275959 XM_015276099 XM_015276101 XM_015278735 XM_015278736 XM_015278738 XM_015278739 XM_015278740 XM_015278742 XM_015278929 XM_015280708 XM_015281283 XM_015283456 XM_015283457 XM_015284800 XM_015285099 XM_015285164 XM_015285681 XM_015287209 XM_015287955 XM_015287956 XM_015288462
XM_015288711 XM_015288712 XM_015289023 XM_015289027 XM_015289631 XM_015289633 XM_015289634 XM_015289635 XM_015290136 XM_015290139 XM_015290140 XM_015290143 XM_015290144 XM_015290145 XM_015290147 XM_015290619 XM_015291930 XM_015291931 XM_015292484 XM_015292485 XM_015292486 XM_015292487 XM_015292489 XM_015292490 XM_015292519
XM_015293057 XM_015294281 XM_015294568 XM_015297580 XM_015298387 XM_015302655
